# myosin heavy chain binding

Organism: Rattus norvegicus
Source: Gene Ontology annotations
Aspect: molecular function
Evidence codes: IBA biological aspect of ancestor; IDA direct assay; IEA electronic annotation; IPI physical interaction; ISO sequence orthology

Binding to a heavy chain of a myosin complex.

Genes annotated directly (9):
- Ampd1 (adenosine monophosphate deaminase 1): enables, IDA PMID:9730972
- Axl (Axl receptor tyrosine kinase): enables, IPI with Myh10 PMID:20479336
- Coro1a (coronin 1A): enables, IEA; ISO
- Mybpc3 (myosin binding protein C3): enables, ISO
- Myl12a (myosin light chain 12A): enables, IBA
- Myl12b (myosin light chain 12B): enables, IBA; ISO
- Myl9 (myosin light chain 9): enables, IBA; ISO
- Nkd2 (NKD inhibitor of WNT signaling pathway 2): enables, IEA; ISO
- Pdlim2 (PDZ and LIM domain 2): enables, IPI with Myh9 PMID:15505042

Further genes annotated to more specific terms (4):
- Calml4 (calmodulin-like 4)
- Limch1 (LIM and calponin homology domains 1)
- Sptbn5 (spectrin, beta, non-erythrocytic 5)
- Stx1a (syntaxin 1A)

Identifier: GO:0032036
Parent terms: is a myosin binding
Child terms with annotated genes: myosin head/neck binding (3); myosin tail binding (1); myosin II heavy chain binding (1)
